Organism: Schizosaccharomyces pombe
Source: PomBase single-locus phenotype annotations

Genes whose perturbation gives this phenotype (2):
- cdc4 (myosin II light chain cdc4): cdc4-312 (unknown, Not assayed or wild type, microscopy) PMID:8834798
- rng2 (IQ motif containing GTPase activating protein): rng2-346 (unknown, Not assayed or wild type, microscopy) PMID:8834798

Phenotype: abnormal actin cable organization during mitosis
A cellular process phenotype observed in the vegetative growth phase of the life cycle in which actin cable organization is abnormal during mitosis. The process normally results in the assembly, arrangement of constituent parts, or disassembly of an actin cable. Actin cables are parallel actin filament bundles nucleated by formin, and are the most common form of actin filament bundles found in yeasts.
Identifier: FYPO:0002425
Synonyms: abnormal actin cable organisation during mitotic interphase; abnormal actin cable organization during mitotic interphase during vegetative growth; abnormal actin cable organization during mitotic nuclear division; abnormal formin-nucleated actin cable organization during mitotic interphase
Parent terms: is a abnormal actin cable organization
